# TNRC6C-AS1

Organism: Homo sapiens
Source: miEAA, NPInter mature

microRNAs (7):
hsa-miR-136-3p, hsa-miR-296-3p, hsa-miR-326, hsa-miR-328-3p, hsa-miR-330-3p, hsa-miR-370-3p, hsa-miR-6884-5p
